Organism: Gallus gallus
Source: Gene Ontology annotations
Aspect: biological process
Evidence codes: IEA electronic annotation

Genes annotated directly (1):
- NQO2: involved in, IEA

GO term: quinone catabolic process
The chemical reactions and pathways resulting in the breakdown of quinone.
Identifier: GO:1901662
Synonyms: quinone breakdown; quinone catabolism; quinone degradation
Parent terms: is a ketone catabolic process; is a quinone metabolic process
